Gene list: cell part
Species: Homo sapiens
Database: Harmonizome dataset COMPARTMENTS Text-mining Protein Localization Evidence Scores
Description: Any constituent part of a cell, the basic structural and functional unit of all organisms. (Gene Ontology, GO_0044464)
Set type: cellular component
Association: protein-cellular component associations from automated text-mining of biomedical literature
Measurement: association by text-mining

Genes (1651):
INS DNAH8 CD4 TP53 AKT1 CASP3 TNF ESR1 ALB SOD2 DECR1 CALM1 CALM2 CALM3 FOS CAT JUN BAX MGAM IL1B ALPP FN1 ALPL ALPG SRC
ICAM1 TGFB1 MTOR TAC1 POMC NGF EGFR CDH1 TH CD34 IL6 HLA-B HSPA4 PPARG ERBB2 ACP3 IL2 SST AR GSTA1 CCND1 PGR IGF1 GSTA4 GSTA2
GSTA3 PARP1 NR3C1 ANXA5 TF NFKBIA GCG GPX1 NOTCH1 LYZ PCNA CD44 PTGS2 CALCA KNG1 NPY STAT3 MPO HRAS GPX4 TLR4 NPS ADCY2 CASP8 H3-3B
H3-3A CSN1S1 GPX5 GNRH1 FTH1 FTL H3-7 CD79A ABCB1 INSR GLB1 BCL2L1 PTH CREB1 GUSB BDNF GOT2 RAC1 RAC3 PPARA PLA2G1B CASP9 CSF2 LEP GFAP
TFRC ACHE FGF2 NOS3 SYP ITGAM TXN MAPT CFTR CDC42 HSP90AA1 ENO2 NCAM1 CD86 CD40 VCAM1 CHAT TLR2 DNTT GAPDH CTSD CRH PRL CCK TPM1
IFNA1 MAPK8 CAV1 JAK2 STAT1 MMP9 CXCL8 CDKN1A RNASEH2A CTSB HMOX1 MAP2 CALB1 CCL2 FASLG NPPA VEGFA CDKN2A ATM NPR1 CARD17P PTEN TNFSF10 PRTN3 ACE
NT5E PTPN11 HDAC9 CCR5 RHO GUCY2C MBP KRAS HBA2 VIP PRKN PVALB IL1A GSR RYR1 THY1 REN HBA1 MMP2 CD19 TRH GOT1 HSPD1 ACTG1 G6PD
HIF1A CD68 MB BIRC5 GJA1 TSPO DMD PRF1 CD80 EDN1 HLA-A IL4 FGF1 AVP MDM2 REL CDK2 LAP3 CTSS PLG VCL ACTB MYD88 H2AC18 H2AC19
H2AC20 NES LCK ODC1 MDH1 AHR SMAD2 NTS MDH2 CD38 HK1 SELE PLAU IRS1 SLC2A1 VDR APOE BRCA1 DNM2 PKM ANK1 ATP4A LTF PLN ATP12A
ESR2 EIF2AK3 BCL2 CALB2 CALR TRPV1 HNF4A TNFRSF1A ATP11A H2AX APP CDH2 RELA MYLK GLUL ZHX2 MAPK3 ERVW-1 HMGB1 PYGM GAL PYGL PYGB TOP1 B2M
IGHV3-30 TG PTPA IL10 VWF CD69 CDK1 ABCG2 TJP1 HLA-C ELANE GRP CS FOXP3 CD5 CHGA TUBA1A SYK KLK3 GAD2 SCARB1 CD40LG LDLR PRNP PLEK
MAP4 PTPN3 PTPN12 EZR NFAT5 PRKDC TAT TYR PKLR TNNT2 CA2 SIRT1 PTPRD RPS6KB1 GRB2 ITGA2 AIFM1 MAPK14 SMAD4 BECN1 H4C13 H4C16 CDK4 H4C6 H4C14
H4C3 H4C2 H4C1 H4C5 H4C4 H4C12 H4C11 H4C9 H4C8 H4C15 NGFR CRP XIAP AFP CYP1A1 B3GAT1 C5AR1 F3 MYOD1 CCNB1 IL2RA TLR9 TSC2 EIF4E CTRL
GAST CYP2B6 MBTPS1 DHFR DDIT3 SMAD3 MUC1 NRAS F8 ADA CD36 FYN EIF2S1 CNR1 CXCL12 EGR1 MYC IDH2 DPP4 PDYN SEBOX XPO1 SELP KRT7 LAMP1
RB1 IL3 GSK3B NOS2 SHH F2 CTNNB1 BCL2L11 CHRNA4 GDNF RIGI PXN GZMB PSEN1 EIF4EBP1 SELL TERT CANX XBP1 RAD51 LGALS4 GGT1 NR1H4 FASN BCR
TTN MYH6 LPO OPRM1 PFKM NFE2L2 GSN CAST CLEC2B DBH TLR3 SMUG1 KCNMA1 SCARB2 HNRNPC ITGAL AKR1B1 SLC8A1 NSF PROM1 PPIG GHRL NOD2 RBFOX3 TYMS
MSN HDAC1 FOXO1 HSPA8 FUT4 NR1I2 LGALS3 MYOG CTLA4 P4HB DES CDKN1B CLEC10A GRIA1 IRF3 HTT HPGDS CXCL10 DIABLO BCHE ACO2 KCNJ11 RARS1 RET CTSL
CCL3 ANPEP GHRH CLEC3A HNRNPDL MME PDGFB CD55 CALD1 CD59 BMP2 RAC2 DNMT3B FOXM1 CBL FURIN LYN SPP1 SREBF1 PLCG1 EPO NLRP3 RPS6 MET TRAC
AQP2 NANOG EEF2 EEF1A1 VIM OCLN CA4 KRT8 ANXA2 GBA1 ADCYAP1 CASR LEPR RDX LCT ERN1 HTR1A ABCC3 FADD APAF1 DICER1 GRM1 CD33 HSP90B1 NQO1
CHEK1 PLAT ABCA1 ATF4 TACR1 KAT5 XRCC6 ABCC8 LMNA P2RX7 RYR2 ADRB2 BMP4 MUC5B CR1 UCP2 ITGA2B IGF1R TAP1 AQP4 KEAP1 CBS GRM5 FGFR1 SMARCA4
GNA11 CYP2E1 EDNRA GCK NTF3 TNFRSF11B CD7 IGF2 CD83 GRIN2B CREBBP GNA15 LGALS1 WT1 HNF1A OGT LPL ITGA4 PDE4A SP1 DLL1 DAG1 HBE1 EPOR STIM1
UCP1 TNNI3 ATF6 CAMK2G ATP2A2 GSTM2 PTHLH DNMT1 SRY BACE1 ATG5 PLK1 ELAVL1 TRAF6 IVL EPB41 CASQ2 HCRT NR1I3 FLT1 CD22 P2RY2 PTPRC ITPR1 MYB
SDC2 CD46 NUCLEOLIN CYP3A4 CASQ1 EIF4G1 CD276 HSF1 HPR NR3C2 HBB GLS2 NDUFAB1 CD9 BGLAP KRT20 NF1 AURKB SDC1 IRF1 SOCS3 F2R MKI67 SERPINB1 TNFRSF1B
JAK1 NPM1 TLR7 BRCA2 MARCHF7 SYN1 APOB PFN1 SRF CDK5 CCR7 PLA2G4A MAG GLS FBP1 CXCR4 SOX2 CD58 IFNB1 PENK CD63 STAT6 G6PC1 PRDX5 CP
TRPC1 IKBKB RUNX2 SDF4 TNFSF13B RICTOR KRT5 HMGCR PTCH1 KRT18 M6PR DDX19B CTSC DRD2 PGK1 SERPINE1 ALK CRYZ SLC2A2 ATIC NFATC1 FGFR2 UBE2H ITPR3 SUCLG2
MMP1 HLA-E ERBB3 GSTP1 PSMC6 RNASE1 TIMP1 MRE11 KLRK1 PCLAF HBG2 KDR HSD3B1 PGF ITGB3 MSH6 PFN2 GAP43 CDSN GHR CDH5 GPI RBPJ ABCC2 STX1A
KRT14 CAV3 SMAD7 PPY NME2 BTK FKBP1A HP OGDH SLC6A4 TFAM AGER STAR THBD SMARCA2 CTSG ANXA1 MLH1 CTTN TNC LIPE MSH2 NR5A1 ARPP21 GATA4
LIG4 ORAI1 NOX4 DCX CYB5A CRYAB SKP1 HLA-DRB1 NOD1 VASP TYRO3 RAG1 WNT3A CD27 MMP14 AGRP VCP ABCC1 CCR2 CTCF AXIN1 KITLG BCS1L FLT3 MYO5A
VAV1 GAA SCN2A AGO2 SGK1 MGAT4C SMPD1 PFN4 GABBR1 PC TRPC3 CNTF NEFH FSCN1 GRIN2A MAOA MRC1 PLIN1 BIRC3 MAOB RARA MNX1 RAB1B HAMP PTPN1
MLANA DCTN1 LGALS7 CD24 CCL5 ADM GLI1 PPARD CSF1R MACROH2A1 ARF3 SAR1A TRPC6 AQP1 CTSA GNAQ TTR UGT1A1 EDA LOX LRP2 RPTOR STK11 HBEGF ACKR1
GSS EZH2 CSN3 PPP1R12A TIMP2 CD81 RAP2B ARF6 PI3 TGFBR2 H2BC1 POR IRS2 H2BC7 H2BC4 ERBB4 SKP2 PNMT THPO H2AB2 IGF2R S100B H2BC5 LAMP2 BSG
MECP2 H2BC26 H2BC18 H2BC9 ATR GAD1 CA9 SQSTM1 H2AB1 NFIX SERPINA4 RAG2 PKD1 ATG7 H2AZ2 ILK CYP1A2 H2AC8 H2AC4 NKX2-1 UCP3 GCLC MATK SLC4A1 PTGER4
LPA MACROH2A2 HLA-G NFIC SPTB PTGDS KAT2B MUC2 YY1 SLC18A2 ATN1 H2AC11 TRAF3 CCN2 RELB H2AC12 CARTPT H2AJ H2AC17 H2AC14 H2AC7 ADAM17 SPG7 FLNA PORCN
DNASE1 ITGB2 COMT HTR3A CDX2 FMN1 PCK2 PYY CA1 PCK1 APOA1 RXRA PAK1 CADM1 NPC1 OXTR BIRC2 UBE2S IDO1 MARCKS AIF1 RAD50 NHERF1 ARRB1 WAS
HSPA5 EEA1 FLG SLC17A6 CA3 CXCR2 TPH1 PDE5A MMP7 TGFB2 YME1L1 MGAT5 CD209 PIGA SI SLC1A2 PPIA GYPE MMUT CXCL1 PLIN2 POLI YBX1 FOXP2 ALOX5
PTS TBP APOBEC3G IDH1 CTSK CDC20 CRHR1 PTMS MMP3 HNRNPA1 ARF1 TARDBP PTGS1 AGT GLA PRLR SHBG FBLL1 CAPN2 JAG1 KRT19 TPI1 FCGR1A MIF S100A9
DNAJB1 TRPA1 ETS1 NEFM NFKBIB CACNA1S EEF1A1P6 SERPINA6 SEMA3A MAP1B NOX1 CXCL9 CASP7 MAPK1 GATA3 TIA1 F2RL1 SRSF1 SERPINB6 DCK CSN2 TGM1 KLF10 CCR3 HMGA2
RNASE3 SAG CIITA ITGB1 CD1D PLA2G2A CAMK2B SLC17A7 CAMP KLF4 CTNND1 PABPC1 TRPV4 MCM7 HDAC2 JUP ARRB2 NPHS1 GYPC NCOA1 PIK3C2A PML PAX2 LY96 SCN8A
SYT1 FUS CCL13 CASP2 IL1RN ENO1 MECOM LEF1 RAD52 FDX1 SHMT1 HBD STAT2 TLR5 SREBF2 PROS1 TNS1 UGT1A9 ATP7A ST8SIA2 DSP CUL1 MX1 LDHA XRCC4
CD247 KCNJ2 BCL6 HDAC6 SPHK1 UBE2K NEDD4L CSK GPER1 CORT ADSL RALA CYP7A1 SOX9 RELN ATF3 CDK9 IAPP CREM CXCR3 TGFBR1 BAG1 SNAP23 NF2 RACK1
MAPK9 RHEB BMP7 MRAP JUND SCD AQP3 HDAC3 MITF NFIA PTGES ITGA5 RIPK1 UGT1A8 UGT1A5 JAK3 TSHR MYEF2 BMPR2 ARSA HEXA UGT1A4 NOG CDC25C KCNQ1
MOG AKT2 TGM2 UGT1A10 ACR CLDN7 UGT1A7 AQP5 HPRT1 NDUFB11 PPBP TYK2 SLK FKBP4 IL17A CABIN1 SIRT3 COX5A TREH PKN1 MC4R CLDN1 APC LATS1 DCT
MCM8 GJB2 SEPTIN5 NOTCH4 NR0B2 SLC4A4 CRK ENGASE DDC FMR1 FBXO32 CCKBR HSD17B6 SIRT2 EWSR1 UCN ACTA1 CMA1 NPPC GSTM1 FES AGTR1 THBS1 STAT5B FOLH1
ADK FXN THRA CXCR1 SLC18A3 GH1 SELENOS CDK6 NEDD4 SULT2A1 SLC1A3 STAT5A ABCC4 MAP1LC3B ARSH CSNK2A1 LORICRIN DMRTA1 TBK1 IL7R ALLC MEFV NRG1 MARS1 PDGFRB
SERPINC1 CCL4 NR0B1 NFIB HSD11B2 SRSF2 CD48 OTC IARS1 GOLPH3 ICAM3 BUB1B FGF4 HDC HSD11B1 WNT5A BFSP2 PAX6 ADAM10 NTF4 BANF1 NTN1 SELPLG ABL1 PF4
PNPLA2 SDC4 DAXX PSENEN SLC5A5 FABP4 PIK3CA IFNG FOSB RAB3A HGF FSHR IRF7 CD47 CYBA PHB1 MIB1 IGFBP3 PDGFRA DNM1L SCP2 RBP1 GNRHR MCM2 SLC35A2
CST3 PTBP1 CD163 HK2 VHL NME1-NME2 IL18 FANCD2 SMO CSH2 ARHGDIA PDPN NCOR1 PMEL SLC6A1 C3 PAPSS1 GALC IL5 NRP1 MPL MCF2 KLRD1 LALBA ESAM
AOX1 PIWIL1 GJB1 CD99 LTA SERPINA1 UGT1A3 SMPD2 MMD WNT1 CCND3 TAPBP DKK1 ENDOG GGT2P MCAM SULT1A1 PPARGC1A SLC6A7 HPSE ID1 MTR EPS15 POLG PRKD1
PNP BCL10 BST2 MFN2 ADORA1 SPARC BMI1 GZMA CEACAM1 RASA1 UTRN CCKAR TPM3 PPIF PTGIR TBX21 GADD45A S100A4 CPEB1 TAGLN LRP5 HSPA1A AICDA CDA IDE
RAB27A MSTN HLA-DMA TLR1 QDPR CRAT SLC11A2 ACAN FPR1 CCND2 DYRK1A FOSL1 DAO GATA2 CASP6 SLC26A4 TOP3A EPCAM NEUROD1 CSH1 HNRNPK SLC25A16 CD79B CAV2 NCSTN
FGF7 ULK1 CSF1 FAAH HFE TICAM2 CLU MYH9 PSEN2 PER2 AMPH ALDH2 SFTPB L1CAM EDN3 CYP1B1 PKD2 MRPS7 ACLY SNRNP70 AGXT MYF5 DNMT3A CCR1 DROSHA
TCF3 PRDX6 CNTN2 TFPI FGF8 CDC6 CENPV MICA GPHN TYMP ATXN3 NELFCD GRIA4 TRPM7 INA PPP2CA ATP2C1 PSMD4 FST HMGA1 RAB1A SPTA1 OGG1 IRAK1 HNRNPA2B1
UNG WRN TSG101 CLOCK DLD ADRB1 GPR162 ZEB1 LIG3 NFE2 GRM2 TPO MC1R KIF11 CA12 PPP1CA BNIP3 MAP2K1 IFNA2 NOTCH2 ATP2A1 CKM MGP CCL20 VAPA
SCG2 LRPAP1 AMELY CA13 EMD MYL12A TRPV5 TRIM37 KCNA1 ZKSCAN7 NTSR1 HSPA9 FECH LRRK2 TSC1 ZP3 STX2 NUMA1 THRB LCN2 RTN4 DHDH APBB1 HDAC4 CA6
PMP22 LRP6 CD2 CHKA EDNRB PRDX1 CLPP VAMP2 RUNX1 CDC25A AMD1 LMAN1 HNF1B AREG CA7 MMP10 NME4 AGPS PPA1 MYCN NOTCH2NLA SMN2 RHOB PGRMC1 BBOX1
MMP13 TRPC4 SRI COPS5 S100A8 DUOX1 CEBPB MAVS ATP2B1 ACO1 EPHX1 PDLIM7 ABCB11 TRADD KRT1 SCN3A AMELX DYSF NUMB CYLD HRH1 HSD17B1P1 ERCC1 CISH TERF1
NME3 TKT FOXO3 APEH NAMPT P2RX2 ARHGAP1 ITGB4 MYL2 NOTCH3 GPC3 TRIM21 DVL1 NPPB TXNRD2 IDUA NEB RAB8A MTHFR PRC1 DNAH9 ATP2B2 MARK2 TRPM8 ANG
GHSR CENPB GRK2 TRPV6 KCNA2 ABCG1 PIK3C3 BPI AP2M1 PLA2G6 SIRPA ROCK1 HPX PLP1 SSTR2 KLRC1 MAF GFER GNE NECTIN1 TRPC5 MAP3K5 PNOC SP6 IL13
NDUFA1 VDAC1 IL7 RGN SERPINE2 PLD2 CPB1 PPP4C TNFRSF10B UGCG IRF6 RFC2 CCNT1 MYBPC3 ISL1 AXIN2 TGFB3 CSNK2B SLC10A2 SCN10A FCGR2A TSKU JAG2 PIGR SARS1
ADCY10 KCNC1 CNTLN CD3G CYGB XRCC1 GTF2B ATP5PO LIG1 SLC29A1 PNMA2 OAT UBE3A GCH1 MANBA MYO6 DLK1 KCNA5 FSCN2 PPT1 FPR2 CFH GNAS DUOX2 CEBPD
IQGAP1 HTRA2 RNASEL KCNJ1 CRABP2 ANXA4 GRIA2 LARS1 HMGB2 ADH5 PREP LBR SLC17A5 FGFR3 NPC2 ATP6V0A1 DBI AOC3 AURKA FBXW7 ARHGEF1 KDM1A ZP2 SLC16A3 NR5A2
ESRRA MYH11 KCNJ8 LDHB ABCB4 ID2 GJB6 CDIPT SP100 TMPRSS15 S1PR1 GDF5 CSF3R STX4 CYP2D6 RTN4R KLRA1P AP1M2 RHD ZNF135 ADCY6 XDH PPP1R14A RRM1 SLC6A2
SNRPA EIF4B CA14 HCK SLC10A1 SOS1 XPC GCGR ACOX1 MPZ NOS1 RIPK4 XPA EIF2AK4 EPHX2 PANX1 SERPINH1 PTAFR MVP SOCS2 ALAD MUC4 UGT1A6 UBB HTRA1
TK1 CD6 P2RX3 AIRE SHMT2 AVPR2 FCGRT IMMT ALPI CUL3 PLA2G10 CYP2D7 GP2 MYBPC1 STAT4 PARD6A FOXA2 SCGB1A1 SLCO1B1 CNOT2 FBXO17 DSPP FSCN3 OLIG2 PAX5
GLP1R ANXA7 LMNB1 FABP3 AGA STC1 RETN TNFSF11 HGS ENPEP EPX GLO1 ADRA1B RBP2 KCNJ10 ITGA6 DNM1 PLK4 CBLIF E2F4 CALCR CST4 TXNRD1 RYR3 TLR8
PAH VEGFC HAS1 SLC9A3 NLRC4 PSMB10 FXYD1 COX4I1 KCNN4 CA8 MEN1 ME3 EIF4G2 MEF2C GRN KIT EPHA4 ALAS1 RAF1 RPIA RPE65 TGOLN2 RPS19 NDUFA5 CHGB
SUV39H1
